Disease: congenital muscular dystrophy-dystroglycanopathy type A3
Species: Homo sapiens
Database: Alliance of Genome Resources disease annotations
Description: A congenital muscular dystrophy-dystroglycanopathy type A that has material basis in homozygous or compound heterozygous mutation in POMGNT1 on 1p34.1.
Identifier: DOID:0111236
Synonyms: congenital muscular dystrophy-dystroglycanopathy with brain and eye anomalies type A3; MDDGA3; muscular dystrophy-dystroglycanopathy (congenital with brain and eye anomalies), type A, 3; Walker-Warburg syndrome or muscle-eye-brain disease, POMGNT1-related
Parent terms: is a congenital muscular dystrophy-dystroglycanopathy type A
Evidence codes: IAGP association of genotype and phenotype

Associated genes (1):
- POMGNT1 (protein O-linked mannose N-acetylglucosaminyltransferase 1 (beta 1,2-)): implicated, IAGP
